regulation of monoatomic ion transport
Bos taurus, Gene Ontology annotations

Any process that modulates the frequency, rate or extent of the directed movement of charged atoms or small charged molecules into, out of or within a cell, or between cells, by means of some agent such as a transporter or pore.

Identifier: GO:0043269
Parent terms: is a regulation of transport
Regulates: regulates monoatomic ion transport
Child terms with annotated genes: regulation of metal ion transport (136); regulation of serotonin secretion (2); regulation of monoatomic ion transmembrane transport (100); positive regulation of monoatomic ion transport (57); negative regulation of monoatomic ion transport (24); regulation of monoatomic anion transport (4)
Aspect: biological process
Evidence codes: IEA electronic annotation; ISS sequence or structural similarity

Genes annotated directly (1):
- CLDN10 (claudin 10): involved in, ISS; IEA

Genes annotated directly: involved in, IEA (7):
FXYD5, FXYD3, FXYD4, FXYD6, FXYD7, FXYD1, FXYD2

Further genes annotated to more specific terms (144):
AFG3L2, KCNRG, SLC30A1, ANXA6, MS4A1, SPG7, PDGFRB, FYN, SLC30A6, PER1, ATP1B1, GRM6, CACNG1, CXCL9, HTR1A, GCG, UBASH3B, KCNIP3, COMMD1, CXCL11, PSEN2, FCRL3, ATP8B1, SCN5A, INPP5K,
CRACR2A, WNK4, CALHM1, STAC, DHRS7C, MYLK, ATP1A1, FKBP1B, PDZK1, F2R, TMEM38A, WNK3, WFS1, CAPN3, PACSIN3, BPIFA1, DPP6, CD19, SCN10A, HEPH, TMX1, LOC112445968, PML, KCNAB1, JPH4,
SNCA, NKAIN3, GNB2, LOC783879, GRIN3B, CXCR3, SARAF, CACNA2D1, NKAIN2, RAB11B, CTNNB1, CACNB3, CXCL10, STIM1, NEDD4L, PKD2, CBARP, FKBP1A, NKAIN1, EPO, UCP2, KIF5B, ANK2, PLCG1, CCL3,
EFHB, CALM, PDPK1, GRAMD2A, AKAP6, NOS1, SCN4B, CXCL12, KCNS1, PTK2B, WNK1, A0AAA9TJD5, KCNN4, MCUB, SLC8A1, EPB41, CHP1, KCNIP4, IGF1, SNTA1, CALM2, CACNA1D, ATP2A1, CCL2, PLN,
SCN2B, SCN3B, P2RX4, TRPC1, MMP9, AMIGO1, NEDD4, ANXA5, CACNG6, OSR1, NPSR1, SCN1B, RYR2, STIM2, KCNK16, HTR1B, CCL5, CD84, KCNH2, ORAI1, CA2, KCNAB2, AHCYL1, FHL1, YWHAH,
ATP1B3, KCNG3, KCNJ1, HOMER1, PHB2, VASP, PRKCE, KCNQ1, RANGRF, HOMER3, KCNS2, NPPA, GPER1, CAV3, A0A3Q1MR28, F2RL3, ACTN2, TMEM38B, CASR
